Organism: Xenopus laevis
Source: Alliance of Genome Resources disease annotations
Evidence codes: IEA electronic annotation

Associated genes (1):
- mks1.L: implicated via orthology, IEA based on MKS1 (Hsa)

Disease: Joubert Syndrome 28
A Joubert syndrome that has material basis in homozygous or compound heterozygous mutation in the MKS1 gene on chromosome 17q23.
Identifier: DOID:0110997
Synonyms: JBTS28
Parent terms: is a Joubert syndrome; is a intellectual disability
